# AGXT2

Organism: Homo sapiens
Source: Harmonizome dataset Pathway Commons Protein-Protein Interactions
Set type: interacting protein
Association: protein-protein associations from low-throughput or high-throughput protein-protein interaction data
Measurement: association by data aggregation

alanine--glyoxylate aminotransferase 2. The protein encoded by this gene is a class III pyridoxal-phosphate-dependent mitochondrial aminotransferase. It catalyzes the conversion of glyoxylate to glycine using L-alanine as the amino donor. It is an important regulator of methylarginines and is involved in the control of blood pressure in kidney. Polymorphisms in this gene affect methylarginine and beta-aminoisobutyrate metabolism, and are associated with carotid atherosclerosis. Alternative splicing results in multiple transcript variants. [provided by RefSeq, Apr 2015] (NCBI Entrez Gene Database, 64902)

Genes (8):
DLAT, PDHB, PDHX, HNF4A, DLD, CYP2E1, ALDOB, PDHA1

Link: http://www.ncbi.nlm.nih.gov/gene/64902
